Regulator: NELFB (negative elongation factor complex member B)
Species: Homo sapiens
Database: RegNetwork

Targets (6):
ESR1, JUN, NELFE, TFF1, FOS, BRCA1
